Organism: Homo sapiens
Source: miEAA, miRPathDB Reactome mature

microRNAs (5):
hsa-miR-6891-3p, hsa-miR-34a-5p, hsa-miR-6072, hsa-miR-224-5p, hsa-miR-5590-5p

microRNA set: VLDLR internalisation and degradation
